GO term: protein localization to vacuolar membrane
Species: Macaca mulatta
Database: Gene Ontology annotations
Description: A process in which a protein is transported to, or maintained in, a location within a vacuolar membrane.
Identifier: GO:1903778
Synonyms: protein localisation in vacuolar membrane; protein localisation to vacuolar membrane; protein localization in vacuolar membrane
Parent terms: is a protein localization to membrane; is a protein localization to vacuole
Aspect: biological process
Evidence codes: IEA electronic annotation

Genes annotated directly (1):
- SH3GLB1 (SH3 domain containing GRB2 like, endophilin B1): involved in, IEA
